interphotoreceptor matrix
Homo sapiens, Gene Ontology annotations

A specialized extracellularc matrix that surrounds the photoreceptors of the retina and lies between them and the apical surface of the retinal pigment epithelium. The IPM has been implicated in several important activities required for photoreceptor function and maintenance.

Identifier: GO:0033165
Parent terms: is a specialized extracellular matrix
Child terms with annotated genes: cone matrix sheath (1)
Aspect: cellular component
Evidence codes: IEA electronic annotation

Genes annotated directly: located in, IEA (6):
- EYS (EGF-like photoreceptor maintenance factor)
- IMPG1 (interphotoreceptor matrix proteoglycan 1)
- IMPG2 (interphotoreceptor matrix proteoglycan 2)
- RBP3 (retinol binding protein 3)
- RTBDN (retbindin)
- VCAN (versican)
